18400362-Figure4a
Homo sapiens, Harmonizome dataset GeneSigDB Published Gene Signatures

Study: PMID:18400362
Link: http://genesigdb.org/genesigdb/signaturedetail.jsp?signatureId=18400362-Figure4a
Set type: PubMedID
Association: gene-PubMedID associations by PubMedID of publication reporting gene signature
Measurement: association by data aggregation

Genes (40):
PRAME EPHB1 BEX3 EDDM3B HEBP1 FOXD1 SMPX GAMT BASP1 NDST4 LTA LEF1 CD44 CEP15 FCER2 MARCO ALOX15 RRAGD TBXT IL13RA1 WWTR1 CACNA1D CCL2 ISLR GSTM1
TBC1D13 XK FCER1A IL5RA NID2 SORL1 CDKN2A MARCKS CHST7 HSPB1 JAG2 FADS3 TRIM15 AKAP12 GAB2
